microRNA set: GO0051010 microtubule plus end binding
Species: Homo sapiens
Database: miEAA, miRWalk GO mature

microRNAs (39):
hsa-let-7b-5p hsa-miR-1-3p hsa-miR-101-3p hsa-miR-103a-3p hsa-miR-106b-5p hsa-miR-10b-5p hsa-miR-122-5p hsa-miR-124-3p hsa-miR-130b-3p hsa-miR-135a-5p hsa-miR-135b-5p hsa-miR-148a-3p hsa-miR-148b-3p hsa-miR-155-5p hsa-miR-16-5p hsa-miR-17-3p hsa-miR-186-5p hsa-miR-192-5p hsa-miR-196b-5p hsa-miR-19b-3p hsa-miR-20a-5p hsa-miR-21-5p hsa-miR-210-3p hsa-miR-215-5p hsa-miR-218-5p
hsa-miR-26a-5p hsa-miR-27a-3p hsa-mir-31 hsa-miR-32-5p hsa-miR-335-5p hsa-miR-34a-5p hsa-miR-423-3p hsa-miR-484 hsa-miR-615-3p hsa-miR-769-3p hsa-miR-877-5p hsa-miR-92a-3p hsa-miR-93-3p hsa-miR-98-5p
